Therapeutic Target Database, successful target

Drugs by highest clinical status
Approved: Bedaquiline (modulator)

Function: The transhydrogenation between NADH and NADP is coupled to respiration and ATP hydrolysis and functions as a proton pump across the membrane.
Synonyms: Nicotinamide nucleotide transhydrogenase subunit beta; NAD(P) transhydrogenase subunit beta
Gene: MycB Prop
Target: Mycobacterium Proton pump (MycB Prop)
